Organism: Homo sapiens
Source: ChEA3 tissue library, fibroblast
Content: genes co-expressed with the factor in samples of this tissue

Co-expressed genes (300):
FRK, ADAMTSL3, FSIP2, NOPCHAP1, FAM228B, TMEM212, KIAA1328, FAM241A, CFLAR, SULT1B1, CCDC125, CYSLTR1, WDPCP, PARP15, INTU, PCDHA4, KPNA5, TMEM182, KYNU, BLOC1S6, MORC4, MIPOL1, ATP9B, ASB3, CFAP54,
HLA-DQA1, ATP10B, PGM5P2, ZC3H11D, ORC4, TBC1D8B, ASTN2, L2HGDH, TMEM45A, FTO, CYP3A5, KLRD1, C4orf36, NEDD4, ODF2L, METTL21A, RP11-153M7.3, SFT2D2, TIGD1, CFAP69, KCNB1, DPY19L2P2, UNC80, MYLK3, AL023806.1,
RP11-10O17.1, C15orf40, REXO1L1P, EYS, RP11-193I22.2, B4GALNT2, RASEF, MYORG, ZNF471, CLN5, ACOT11, HTN1, HERC2P8, OPHN1, HERC2P5, RPAP2, GADL1, XKR9, ERVW-1, SMAD2, GNRHR2, C4BPB, STARD8, CCDC122, RP11-192H23.4,
GLIPR1L2, ZNF562, RDH16, CHD2, RPS6KA5, ORC6, FAM221A, TCAF2, GSG1, HELB, GOSR1, MAB21L3, MBD5, AGO3, GYG2P1, ABI2, MTRFR, LRIG2, EFHC1, PDHA1P1, TPH2, RP11-307A17.2, RP11-437B10.1, AKR1B15, RP11-98J23.1,
NFKBIZ, MED9, ZNF445, RP11-536C10.3, VMP1, CNKSR3, ADAM32, AC004813.1, IKZF3, ZSCAN30, MEGF11, TTC7B, STK33, HERC2P9, NAIP, WTIP, EPC1, GCSAM, ANKRD36BP2, POU2AF1, CEP95, BBS5, CDC42EP3P1, COL28A1, AC008072.1,
ZNF519, ETF1P2, HAPSTR1, RP11-397P13.6, DNM1P51, MS4A4E, ZNF506, TYRO3P, INO80C, RP11-136F16.2, RYKP1, SMG1, KLF7, MCF2L2, TLE4, ZNF264, CYB5R4, SMG1P1, NUTF2P5, WHAMMP3, HNRNPRP1, MT-ND5, C2CD3, TFAP2A, KRT18P57,
LCOR, SLFN12L, ARID1B, SPDYE16, SERPINA10, RP11-9J18.1, TUBB3P2, EPB41L4A, MAPKAPK5, SOD2, SLC2A3P4, ZNF793, TOGARAM2, PPP1R26P1, KIR3DX1, RP13-672B3.5, FAM204CP, CRIPTOP6, LDHAL6CP, RP11-308D16.2, OTUD7B, SZT2, AL136097.1, SRGAP1, XRCC2,
AC073333.1, HTRA4, SPATA31G1, OR4F14P, AC017081.1, AC017081.3, C12orf76, SAMD11P1, GPATCH2L, IGFL4, LRCH3, AKAP13, NFAT5, KLHL33, LINC02898, RP11-848G14.5, RP11-395C17.1, CA5A, TRA2B, RP11-567G24.1, LRRTM4, DIP2C-AS1, TANC2, FBXO15, SCART1,
SPINK9, NIBAN3, MGAT4C, CCDC144A, MTCYBP18, ZNF280D, RSRC2, AMDHD1, ZNF670-ZNF695, USP49, MTO1, WDFY2, SPATA6L, POLR2J3, ASPA, CRYBB2P1, PDE6A, C2orf81, PRRG4, ZNF587, HDAC9, SCAND2P, BORCS8, ARHGAP15, PEAK1,
ZBTB37, HLA-L, ANKLE2, TCF4, RP11-823P9.3, KANSL1, OR7E100P, AL590235.1, MPV17L, BAZ2B, TRIM52, NAV3, TBC1D32, AAK1, ZBTB25, CCDC30, ABL2, HINFP, TSSC2, RP5-1000K24.2, CTCFL, RP11-39E3.4, SHISA9, SLC38A9, WHAMMP2,
DMAC2L, EPPIN, RNF115, CHP2, SSBP2, IYD, FAM47E, MTCO1P29, TSLIG3C, IRF1, ADGRG2, SLC14A2, SPN, ZNF814, MARCKSL1P1, RASAL2, ARL17A, ZCCHC8, TRAPPC3L, TCTN1, STARD9, PEX26, SLFNL1, TMEM192, ZNF891,
EID3, KANK1, ACSM2A, SACK1F, PDE12, AK3P5, SPTLC3, IRGQ, TNF, AC009060.1, ANKLE1, RICTOR, NCMAP, PPIP5K2, KNOP1P2, SLC27A5, ZNF8, ALG11, RREB1, CLK4, YOD1, RP11-56B16.1, RP11-239C9.1, TET2, FAM227A

Transcription factor: REL (REL proto-oncogene, NF-kB subunit)
